Organism: Homo sapiens
Source: HGNC gene groups

Members (2):
- PRKAB2
- PRKAB1

Gene group: Protein kinase AMP-activated non-catalytic subunit beta family (PRKAB)
Adenosine monophosphate (AMP)-activated protein kinase (AMPK) is a heterotrimeric alpha/beta/gamma subunit complex that functions as a central regulator of energy homeostasis. Alternative isoforms of the non-catalytic beta subunit are encoded by PRKAB1 and PRKAB2. The beta subunits are composed of a myristoylated, unstructured N-terminus, a glycogen-binding carbohydrate-binding module (CBM), a scaffolding C-terminal domain (beta-CTD) that interacts with both the gamma subunit, and the alpha-CTD, and the extended beta-linker loop that connects the CBM with the beta-CTD. References: PMID:30423971.
Identifier: HGNC group 3610
Parent terms: subgroup of Protein kinase AMP-activated subunits
